# SULFASALAZINE

Organism: Homo sapiens
Source: Enrichr library DGIdb Drug Targets 2024
Set type: protein targets of a drug or compound
Resource: https://dgidb.org/

Genes (21):
- ACAT1 (acetyl-CoA acetyltransferase 1)
- ALOX5 (arachidonate 5-lipoxygenase)
- CD83 (CD83 molecule)
- CYP1A2 (cytochrome P450 family 1 subfamily A member 2)
- CYP2C9 (cytochrome P450 family 2 subfamily C member 9)
- CYP2D6 (cytochrome P450 family 2 subfamily D member 6 (gene/pseudogene))
- CYP3A4 (cytochrome P450 family 3 subfamily A member 4)
- DHFR (dihydrofolate reductase)
- G6PD (glucose-6-phosphate dehydrogenase)
- HIF1A (hypoxia inducible factor 1 subunit alpha)
- HLA-B (major histocompatibility complex, class I, B)
- HPGD (15-hydroxyprostaglandin dehydrogenase)
- MAPT (microtubule associated protein tau)
- MTR (5-methyltetrahydrofolate-homocysteine methyltransferase)
- NT5E (5'-nucleotidase ecto)
- PPARG (peroxisome proliferator activated receptor gamma)
- PTGS1 (prostaglandin-endoperoxide synthase 1)
- PTGS2 (prostaglandin-endoperoxide synthase 2)
- TYMP (thymidine phosphorylase)
- TYMS (thymidylate synthetase)
- TYMSOS (TYMS opposite strand RNA)
